Gaucher's disease type II
Homo sapiens, Alliance of Genome Resources disease annotations

A Gaucher's disease characterized by rapid neurologic deterioration with cranial nerve and extrapyramidal tract involvement that has material basis in homozygous or compound heterozygous mutation in the GBA1 gene on chromosome 1q22.

Identifier: DOID:0110958
Synonyms: acute cerebral Gaucher disease; acute neuronopathic Gaucher disease; Gaucher disease, acute neuronopathic type; Gaucher disease type 2; Gaucher disease, type II; GD2
Parent terms: is a Gaucher's disease
Evidence codes: IAGP association of genotype and phenotype; IEA electronic annotation

Associated genes (1):
- GBA1 (glucosylceramidase beta 1): implicated, IAGP | implicated via orthology, IEA based on Gba1 (Mmu)
